Organism: Homo sapiens
Source: Harmonizome dataset Pathway Commons Protein-Protein Interactions
Set type: interacting protein
Association: protein-protein associations from low-throughput or high-throughput protein-protein interaction data
Measurement: association by data aggregation

Genes (1873):
A1CF, AAK1, ABCD3, ABCE1, ABCF1, ABCF3, ABT1, ACACA, ACIN1, ACLY, ACOT8, ACOT9, ACOX1, ACSL5, ACTA1, ACTB, ACTBL2, ACTC1, ACTG1, ACTG2, ACTL6A, ACTN4, ACTR1A, ACTR1B, ACTR2,
ADD3, ADGRV1, ADNP, AFDN, AFG2A, AFG2B, AFG3L2, AGBL1, AGO1, AGO2, AGPS, AGRN, AHCY, AHNAK, AIFM1, AIMP1, AIMP2, AKAP1, AKAP8, AKAP8L, ALB, ALDH3A2, ALDH8A1, ALYREF, ANAPC1,
ANAPC2, ANAPC7, ANLN, ANP32A, ANXA1, ANXA11, ANXA2, ANXA7, AP1B1, AP1G2, AP2A1, AP2A2, AP2B1, AP2M1, AP3B1, AP3B2, AP3D1, APBB1, APBB1IP, APC, APEX1, API5, APLP1, APOB, APOBEC3C,
APP, AQR, ARAP1, ARCN1, ARF4, ARF5, ARFGEF2, ARFIP1, ARG1, ARGLU1, ARHGAP17, ARHGAP21, ARHGAP32, ARHGEF1, ARHGEF11, ARHGEF12, ARHGEF17, ARHGEF2, ARHGEF6, ARID1A, ARPC5, ARPC5L, ARR3, ARRB1, ARRB2,
ASAH1, ASCC3, ASF1A, ASF1B, ASPH, ATAD2, ATAD3A, ATG2B, ATIC, ATM, ATP2A2, ATP2A3, ATP5F1A, ATP5F1B, ATP5F1C, ATP5F1D, ATP5PB, ATP5PD, ATP5PO, ATR, ATRX, ATXN2L, AUH, AURKA, AURKB,
AXIN1, AZI2, BABAM1, BACH1, BACH2, BAG2, BANF1, BAZ1A, BAZ1B, BBS9, BCAP31, BCAS2, BCL7C, BCLAF1, BDH1, BID, BLM, BMP2K, BMS1, BOLA2, BRD2, BRD4, BRD7, BRD8, BRIX1,
BSN, BTAF1, BUB1, BUB1B, BUB3, BUD23, BUD31, BYSL, BZW1, BZW2, C11orf58, C19orf53, C1QBP, C7orf25, C8orf33, CAD, CALCOCO2, CALD1, CALM1, CALML5, CALR, CALU, CAMK1D, CAMK2D, CAMK2G,
CAMKK2, CAMSAP2, CAMSAP3, CAND1, CAPG, CAPN1, CAPRIN1, CAPZA1, CAPZA2, CARD10, CASC3, CAT, CAVIN1, CAVIN3, CCAR1, CCDC124, CCDC59, CCDC77, CCDC86, CCDC88C, CCDC9, CCDC97, CCNB1, CCNT1, CCT2,
CCT3, CCT4, CCT5, CCT6A, CCT7, CCT8, CDC14A, CDC16, CDC20, CDC23, CDC27, CDC40, CDC42, CDC42EP1, CDC5L, CDC73, CDK1, CDK12, CDK13, CDK17, CDK2, CDK2AP1, CDK3, CDK4, CDK7,
CDK9, CDKN2AIP, CEBPZ, CELF1, CELF2, CENPF, CENPV, CFL1, CHCHD1, CHD1L, CHD3, CHD4, CHD7, CHD8, CHEK1, CHERP, CHLSN, CHMP2A, CHTF18, CHTOP, CHUK, CIRBP, CKAP4, CKAP5, CLASP1,
CLASP2, CLIC1, CLINT1, CLNS1A, CLP1, CLPB, CLPX, CLTA, CLTB, CLTC, CMAS, CMSS1, CNBP, CNGA3, CNOT1, CNOT10, CNOT12, CNOT3, CNP, COL17A1, COL8A1, COLGALT1, COPA, COPB1, COPB2,
COPE, COPG1, COPG2, COPRS, COPS3, COPS5, COPS6, COQ8A, COX6C, CPA1, CPNE1, CPNE3, CPNE8, CPSF1, CPSF2, CPSF3, CPSF4, CPSF6, CPSF7, CPT1A, CRNKL1, CROCC, CRTAP, CRYBG1, CRYZ,
CSDE1, CSE1L, CSK, CSN2, CSNK1A1, CSNK1A1L, CSNK1D, CSNK1E, CSNK2A1, CSNK2B, CSTF1, CSTF2, CSTF3, CTCF, CTNNA1, CTNNB1, CTNND1, CTPS1, CTTN, CUL1, CUL3, CUL5, CUL7, CUL9, CWC15,
CWC22, CWF19L1, CWF19L2, CYFIP1, CYFIP2, DAB2, DAP3, DARS1, DARS2, DAZAP1, DBN1, DBR1, DCD, DCTN1, DCTN2, DDB1, DDB2, DDOST, DDR1, DDRGK1, DDX1, DDX17, DDX18, DDX19A, DDX19B,
DDX20, DDX21, DDX23, DDX27, DDX28, DDX39A, DDX39B, DDX3X, DDX41, DDX42, DDX46, DDX47, DDX5, DDX50, DDX54, DDX55, DDX56, DDX6, DECR1, DEPDC7, DGKE, DGKG, DGKH, DGKZ, DHCR24,
DHCR7, DHRS2, DHX15, DHX16, DHX30, DHX36, DHX37, DHX38, DHX8, DHX9, DIAPH1, DIAPH3, DICER1, DIDO1, DIS3, DKC1, DLAT, DLST, DMAP1, DMD, DNAH1, DNAH3, DNAJA1, DNAJA2, DNAJA3,
DNAJB1, DNAJB11, DNAJB2, DNAJB5, DNAJB6, DNAJC10, DNAJC13, DNAJC8, DNAJC9, DNM1, DNM1L, DNM2, DNTTIP2, DOCK1, DOCK2, DOCK5, DOCK8, DPF2, DPM3, DPY30, DRG1, DSC1, DSG1, DSP, DST,
DTYMK, DUS3L, DYNC1H1, DYNC1I2, DYNC1LI1, DYNC1LI2, DYNLL1, DYNLL2, EBNA1BP2, ECPAS, ECT2, EDC4, EEA1, EEF1A1, EEF1A2, EEF1B2, EEF1D, EEF1E1, EEF1G, EEF2, EEFSEC, EFTUD2, EGFR, EHD1, EHD4,
EHHADH, EHMT1, EIF2AK2, EIF2AK4, EIF2B4, EIF2D, EIF2S1, EIF2S2, EIF2S3, EIF3A, EIF3B, EIF3C, EIF3D, EIF3E, EIF3F, EIF3G, EIF3H, EIF3I, EIF3K, EIF3L, EIF3M, EIF4A1, EIF4A2, EIF4A3, EIF4B,
EIF4E, EIF4G1, EIF4G2, EIF4H, EIF5B, ELAVL1, ELF2, ELP1, EMG1, EML4, ENAH, ENKD1, ENO1, EPB41L1, EPB41L3, EPPK1, EPRS1, EPS8L2, ERAL1, ERCC1, ERCC6L, ERG, ERH, ERI1, ERI2,
ERLIN2, ESF1, ESRP2, ESYT1, ESYT2, ETF1, ETV5, ETV6, EWSR1, EXOC1, EXOC2, EXOC3, EXOC4, EXOC5, EXOC7, EXOSC10, EXOSC4, EXOSC5, EXOSC6, EZH2, EZR, FAF1, FAM110B, FAM120A, FANCD2,
FANCI, FAR1, FARP1, FARSA, FASN, FASTKD2, FBL, FBXL13, FBXO22, FBXO6, FCHO2, FEN1, FER, FERMT1, FGFBP1, FHOD1, FIP1L1, FLG2, FLII, FLNA, FLNB, FLNC, FMR1, FN1, FRA10AC1,
FRG1, FUBP1, FUBP3, FUS, FXR1, FYTTD1, G3BP1, G3BP2, GAK, GANAB, GAPDH, GAS7, GATAD2A, GATAD2B, GCFC2, GCN1, GEMIN2, GEMIN4, GEMIN5, GEMIN6, GIGYF2, GIPC1, GLUD1, GMPS, GNA14,
GNAS, GNB3, GNL2, GNL3, GOLGA2, GOLGB1, GPATCH11, GPATCH4, GPKOW, GPRC5A, GPS2, GRB2, GRB7, GRIA4, GRPEL1, GRSF1, GRWD1, GSDME, GSK3A, GSK3B, GSN, GSPT1, GTF2B, GTF2E1, GTF2I,
GTF3C1, GTF3C2, GTF3C3, GTF3C4, GTF3C5, GTPBP1, GTPBP10, GTPBP4, GUF1, GULP1, GVINP1, GYS1, H1-0, H1-1, H1-10, H1-2, H1-3, H1-4, H1-5, H2AC1, H2AC13, H2AC19, H2AC21, H2AC7, H2AX,
H2BC17, H2BC3, H2BC7, H3-3A, H3-4, H3C2, H4C6, HACD3, HADHA, HADHB, HARS1, HARS2, HAUS7, HAX1, HBS1L, HDAC1, HDAC11, HDAC2, HDAC5, HDAC6, HDLBP, HEATR1, HEBP1, HELLS, HERC1,
HEXIM1, HEXIM2, HHIP, HIC2, HIP1R, HIRA, HJURP, HK1, HKDC1, HLTF, HMGB1, HMGB2, HMGB3, HMMR, HNF4A, HNRNPA0, HNRNPA1, HNRNPA2B1, HNRNPA3, HNRNPAB, HNRNPC, HNRNPCL1, HNRNPD, HNRNPDL, HNRNPF,
HNRNPH1, HNRNPH2, HNRNPH3, HNRNPK, HNRNPL, HNRNPLL, HNRNPM, HNRNPR, HNRNPU, HNRNPUL1, HNRNPUL2, HP1BP3, HPSE, HRNR, HS2ST1, HSD17B12, HSD17B4, HSDL2, HSP90AA1, HSP90AB1, HSP90B1, HSPA12A, HSPA1B, HSPA1L, HSPA4,
HSPA5, HSPA6, HSPA7, HSPA8, HSPA9, HSPB1, HSPD1, HSPH1, HTATSF1, HUWE1, IARS1, IDS, IFI16, IGF2BP1, IGF2BP2, IGF2BP3, IGHA1, IGKC, IK, IKBKE, IKZF1, ILF2, ILF3, ILK, IMMT,
IMP3, IMPDH2, INA, INTS1, INTS12, INTS13, INTS3, INTS6, INTS8, IPO5, IPO7, IPO9, IQCB1, IQGAP1, IQGAP2, IQGAP3, ISY1, ITCH, ITGB4, ITPK1, JUP, KANSL1, KARS1, KCNAB1, KCNAB2,
KCTD12, KCTD3, KDM1A, KHDRBS1, KHSRP, KIF11, KIF21A, KIF26A, KIF27, KIF2A, KIF2C, KIF3A, KIF4A, KIFBP, KLB, KLHL40, KMT2D, KNL1, KPNA1, KPNA2, KPNB1, KRR1, KRT1, KRT10, KRT13,
KRT14, KRT15, KRT16, KRT17, KRT18, KRT19, KRT2, KRT4, KRT5, KRT6A, KRT6B, KRT7, KRT73, KRT77, KRT78, KRT8, KRT80, KRT9, KTI12, KTN1, LAD1, LAGE3, LAMA5, LAMB2, LARP1,
LARP1B, LARP4, LARP4B, LARS1, LAS1L, LBR, LDHA, LDHAL6A, LDHB, LDLRAP1, LENG9, LEO1, LGALS3BP, LIG3, LIMA1, LIMS1, LIN28A, LIN28B, LIN7C, LMNA, LMO7, LONP1, LRP11, LRP1B, LRP4,
LRPPRC, LRRC1, LRRC40, LRRC47, LRRC59, LRRFIP2, LRRK2, LRWD1, LSG1, LSM1, LSM14A, LSM14B, LSM2, LSM3, LSM4, LSM6, LSM7, LUC7L, LUC7L2, LUC7L3, LYAR, LYZ, MACF1, MAD1L1, MAGED1,
MAGED2, MAGEE2, MAGOH, MAGOHB, MAGT1, MAIP1, MALT1, MAP1B, MAP2, MAP2K2, MAP2K3, MAP2K4, MAP2K7, MAP3K1, MAP3K11, MAP3K14, MAP3K7, MAP4, MAP4K4, MAP7, MAPK1, MAPK14, MAPK8, MARCKS, MARK1,
MARK2, MARK3, MARK4, MARS1, MATR3, MBD3, MCCC2, MCM3, MCM4, MCM5, MDM2, MDN1, ME2, MED1, MED12, MED12L, MED16, MED4, MELK, MEPCE, MET, METTL1, METTL13, METTL16, MGME1,
MICU1, MICU2, MLEC, MLF2, MLH1, MLKL, MMS19, MOB1A, MOGS, MORF4L1, MORF4L2, MPG, MPHOSPH10, MPO, MPP2, MPRIP, MRE11, MRM1, MRPL11, MRPL12, MRPL15, MRPL16, MRPL18, MRPL22, MRPL40,
MRPL41, MRPL48, MRPL9, MRPS11, MRPS12, MRPS14, MRPS15, MRPS16, MRPS17, MRPS18B, MRPS18C, MRPS2, MRPS22, MRPS23, MRPS26, MRPS27, MRPS28, MRPS31, MRPS34, MRPS35, MRPS5, MRPS7, MRPS9, MSH2, MSH3,
MSH5, MSH6, MSI2, MTA2, MTA3, MTDH, MTFMT, MTHFD1, MTHFD2, MTREX, MVP, MYBBP1A, MYCBP2, MYH1, MYH10, MYH2, MYH9, MYL1, MYL12B, MYL6, MYO15B, MYO1B, MYO1C, MYO1D, MYO6,
MYOCD, NAA10, NAA38, NACC1, NAP1L1, NARF, NARS1, NARS2, NAT1, NAT10, NBN, NCAPD2, NCAPD3, NCAPG, NCAPH, NCLN, NCOR1, NCOR2, NDC80, NDUFA10, NDUFB4, NDUFS1, NELFA, NELFB, NELFCD,
NELFE, NF1, NFIC, NFKB2, NIBAN2, NIP7, NIPBL, NIPSNAP1, NIPSNAP2, NKTR, NME1, NME2, NME4, NMT1, NOA1, NOC2L, NOC3L, NOC4L, NOL8, NOLC1, NOM1, NOMO2, NONO, NOP10, NOP14,
NOP16, NOP2, NOP53, NOP56, NOP9, NPM1, NQO2, NR2C2, NR2F2, NR2F6, NRF1, NRG1, NSD2, NSF, NSUN2, NSUN4, NSUN5, NTPCR, NUAK1, NUCLEOLIN, NUDC, NUDCD1, NUDT16, NUDT21, NUF2,
NUFIP2, NUMA1, NUP107, NUP133, NUP153, NUP155, NUP160, NUP37, NUP85, NUP93, NUP98, NUSAP1, NXF1, OBI1, OGT, OLA1, ORC2, ORC3, OTUD4, OXSR1, P3H1, P4HA2, P4HB, PABPC1, PABPC3,
PABPC4, PABPN1, PAK1, PAK4, PAK5, PARP1, PARP4, PARVA, PARVB, PAXBP1, PAXIP1, PBRM1, PBXIP1, PCBP1, PCBP2, PCCA, PCCB, PCF11, PCM1, PCMTD2, PCNA, PCNT, PDCD11, PDCD6IP, PDCD7,
PDE4D, PDHB, PDIA4, PDLIM7, PDPK1, PECR, PEG10, PEG3, PELO, PELP1, PES1, PFKFB3, PFKM, PFKP, PGAM5, PGD, PGM3, PHB1, PHB2, PHF5A, PHGDH, PHIP, PHKA2, PICALM, PIGK,
PIK3C2A, PIK3R2, PIK3R4, PIM1, PIMREG, PIP4K2A, PKM, PKN1, PKN2, PKP3, PLA1A, PLCD3, PLEC, PLK1, PLOD1, PLOD3, PLRG1, PML, PNN, PNO1, PNPLA6, POGZ, POLD1, POLD2, POLD3,
POLDIP3, POLE, POLG, POLG2, POLR1A, POLR1B, POLR1C, POLR1E, POLR1F, POLR1G, POLR2A, POLR2B, POLR2C, POLR2D, POLR2E, POLR2H, POLR2I, POLR3A, POLR3C, POLR3D, POLR3E, POLRMT, POP1, POP4, POP5,
POTEKP, PPAN, PPFIA1, PPIA, PPIE, PPIG, PPIH, PPIL4, PPL, PPM1A, PPM1B, PPM1D, PPP1CA, PPP1R10, PPP1R12A, PPP2R1A, PPP2R1B, PPP6R1, PPP6R3, PRCC, PRDX1, PRKAA1, PRKAA2, PRKAB1, PRKAB2,
PRKACA, PRKAG1, PRKAG2, PRKCA, PRKCD, PRKCI, PRKCSH, PRKDC, PRMT1, PRMT5, PRP4K, PRPF19, PRPF3, PRPF31, PRPF4, PRPF40A, PRPF6, PRPF8, PRRC2C, PSMA2, PSMA4, PSMA6, PSMA7, PSMB1, PSMB4,
PSMB6, PSMC1, PSMC2, PSMC3, PSMC4, PSMC5, PSMC6, PSMD1, PSMD11, PSMD12, PSMD13, PSMD2, PSMD3, PSMD4, PSMD5, PSMD6, PSPC1, PSTPIP2, PTBP1, PTBP2, PTBP3, PTCD3, PTCH2, PTGS2, PTK2B,
PTRH2, PUF60, PUM1, PUM2, PUM3, PURA, PUS1, PUS7, PWP1, PYCR1, PYCR3, PYGB, PYM1, QARS, QKI, RAB11FIP5, RAB1A, RACGAP1, RACK1, RAD18, RAD21, RAD50, RAE1, RALY, RAMAC,
RAN, RANBP2, RANBP9, RANGAP1, RARS1, RARS2, RASAL3, RAVER1, RB1, RB1CC1, RBBP4, RBBP5, RBBP7, RBM10, RBM12, RBM12B-AS1, RBM14, RBM15, RBM17, RBM19, RBM22, RBM26, RBM27, RBM28, RBM3,
RBM34, RBM39, RBM4, RBM42, RBM45, RBM5, RBM7, RBM8A, RBMS1, RBMX, RCC1, RCN1, RCN2, RCOR1, RCOR2, RECQL, RFC1, RFC2, RFC3, RFC4, RFC5, RFX1, RFX5, RGS3, RIF1,
RING1, RIOK1, RNF113A, RNF130, RNF149, RNF17, RNF2, RNF32-DT, RNMT, RNPC3, RNPS1, RO60, ROCK1, ROCK2, RPA1, RPA2, RPA3, RPL10, RPL10A, RPL11, RPL12, RPL13, RPL13A, RPL14, RPL15,
RPL17, RPL18, RPL18A, RPL19, RPL21, RPL22, RPL23, RPL23A, RPL24, RPL26, RPL26L1, RPL27, RPL27A, RPL28, RPL29, RPL3, RPL30, RPL31, RPL32, RPL35, RPL35A, RPL36, RPL36A, RPL37, RPL37A,
RPL38, RPL4, RPL5, RPL6, RPL7, RPL7A, RPL8, RPLP0, RPLP1, RPLP2, RPN1, RPN2, RPP30, RPP38, RPS10, RPS11, RPS12, RPS13, RPS14, RPS15, RPS15A, RPS16, RPS17, RPS18, RPS19,
RPS2, RPS20, RPS21, RPS23, RPS24, RPS25, RPS26, RPS27, RPS28, RPS29, RPS3, RPS3A, RPS4X, RPS4Y1, RPS4Y2, RPS5, RPS6, RPS6KA1, RPS6KA3, RPS6KA4, RPS6KA6, RPS6KB2, RPS7, RPS8, RPS9,
RPSA, RPUSD2, RRBP1, RRP12, RRP36, RRS1, RSL1D1, RTCA, RTCB, RTRAF, RUNX1, RUVBL1, RUVBL2, RXRB, S100A10, S100A8, S100A9, SACK1D, SACK1H, SACS, SAFB2, SAG, SAMHD1, SAP18, SART1,
SART3, SCAF1, SCAF11, SCAF4, SCAF8, SCN3A, SCRIB, SCYL2, SDAD1, SDC3, SDHA, SEC13, SEC16A, SEC23A, SEC23B, SEC24B, SEC24C, SEC31B, SEH1L, SENP3, SEPTIN2, SEPTIN7, SEPTIN9, SERBP1, SERPINB12,
SET, SETX, SF1, SF3A1, SF3A2, SF3A3, SF3B1, SF3B3, SF3B4, SF3B5, SFI1, SFPQ, SFXN1, SGK1, SGPL1, SHC1, SHMT2, SHOC2, SHROOM3, SIK2, SIK3, SIN3A, SIRT7, SKIC8, SLC1A3,
SLC25A1, SLC25A11, SLC25A22, SLC25A3, SLC25A4, SLC25A42, SLC25A5, SLC25A6, SLC27A2, SLC3A2, SLC4A5, SLFN5, SLIRP, SLTM, SLU7, SMAD2, SMAD3, SMAP1, SMARCA2, SMARCA4, SMARCA5, SMARCAD1, SMARCAL1, SMARCB1, SMARCC1,
SMARCC2, SMARCD1, SMARCE1, SMC1A, SMC2, SMC3, SMC4, SMCHD1, SMIM20, SMN2, SMNDC1, SMU1, SMURF1, SMURF2, SNAPC4, SND1, SNRNP200, SNRNP40, SNRNP48, SNRNP70, SNRPA, SNRPA1, SNRPB, SNRPB2, SNRPC,
SNRPD1, SNRPD2, SNRPD3, SNRPE, SNRPF, SNRPG, SNRPN, SNU13, SNUPN, SNW1, SNX12, SNX2, SON, SOX15, SPATS2L, SPEN, SPIN1, SPIN3, SPINDOC, SPR, SPTAN1, SPTBN1, SPTLC1, SQSTM1, SRC,
SREK1, SRP14, SRP19, SRP54, SRP68, SRP72, SRP9, SRPK1, SRPK2, SRPRA, SRPRB, SRRM1, SRRM2, SRRT, SRSF1, SRSF10, SRSF11, SRSF12, SRSF2, SRSF3, SRSF4, SRSF5, SRSF6, SRSF7, SRSF8,
SRSF9, SSB, SSBP1, SSR4, SSUH2, STAB1, STAG1, STAG2, STAT1, STAT3, STAU1, STIP1, STK10, STK24, STK3, STK33, STK38, STK38L, STK4, STRAP, STRBP, STXBP5, SUB1, SUGP2, SUGT1,
SUMO1, SUMO2, SUPT16H, SUPT5H, SUPV3L1, SURF4, SUZ12, SYK, SYMPK, SYNCRIP, SYNE1, SYNE2, TAB1, TAF12, TAF15, TAF5L, TAF9, TANC2, TANK, TAOK1, TARDBP, TARS2, TBK1, TBKBP1, TBL1XR1,
TCEA1, TCERG1, TCF20, TCOF1, TCP1, TDRD5, TECR, TENT4A, TERF2, TEX15, TFAM, TFB2M, TFG, TFIP11, TFPI, TGM3, THAP1, THBS1, THOC1, THOC2, THRAP3, THUMPD1, TIA1, TIAL1, TIMM50,
TJP1, TJP2, TLN1, TLN2, TMED10, TMED2, TMED9, TMEM109, TMEM214, TMEM33, TMOD2, TMOD3, TMPO, TMTC2, TNFAIP2, TNIK, TNK1, TNK2, TNPO1, TOE1, TOP1, TOR1AIP1, TOX4, TP53, TP53BP1,
TPM1, TPM2, TPM4, TPR, TPX2, TRA2A, TRA2B, TRAP1, TRIM21, TRIM24, TRIM25, TRIM28, TRIM29, TRIM33, TRIM56, TRIO, TRIP12, TRIP13, TRMT112, TRMT1L, TRMT2A, TRMT6, TRMT61A, TRPV4, TRRAP,
TRUB1, TSG101, TSLIG2, TSLIG3A, TSLIG3B, TSLIG3C, TSN, TSR1, TTC14, TTC27, TTC33, TTF2, TTK, TTN, TUBA1A, TUBA1B, TUBA1C, TUBA3C, TUBA3E, TUBA4A, TUBA8, TUBB, TUBB1, TUBB2A, TUBB3,
TUBB4A, TUBB4B, TUBG1, TUBGCP2, TUBGCP3, TUBGCP4, TUFM, TWF1, U2AF1, U2AF2, U2SURP, UBA5, UBA52, UBAP2L, UBB, UBC, UBE2M, UBE2N, UBE2Q1, UBE2S, UBE3C, UBL4A, UBN1, UBR5, UCHL5,
UFL1, UHRF1, ULK3, UMPS, UNC45A, UPF1, UPF2, USO1, USP10, USP24, USP39, USP48, USP7, UTP14A, UTP18, UTP23, UTP3, UTP4, UTP6, UTRN, VARS2, VASP, VCP, VIM, VIPAS39,
VPS33A, VPS33B, VPS35, VPS36, VPS4A, VPS51, VRK1, WAPL, WASF1, WASF2, WBP4, WDR18, WDR26, WDR33, WDR36, WDR5, WDR74, WDR77, WEE1, WIZ, WRNIP1, WWOX, XAB2, XIRP1, XPC,
XPO1, XPO5, XPO6, XPOT, XRCC1, XRCC5, XRCC6, XRN2, YARS2, YBEY, YBX1, YBX2, YBX3, YEATS4, YES1, YLPM1, YME1L1, YTHDC1, YTHDC2, YTHDF3, YWHAB, YWHAE, YWHAG, YWHAH, YWHAQ,
YWHAZ, YY1, ZBTB7C, ZC3H11A, ZC3H13, ZC3H14, ZC3H15, ZC3H4, ZC3HAV1, ZC3HC1, ZCCHC10, ZCCHC3, ZCCHC8, ZFP91, ZFR, ZMAT5, ZMYM2, ZNF326, ZNF638, ZNF787, ZNF830, ZRANB2, ZYX

Set: SF3B2
splicing factor 3b, subunit 2, 145kDa. This gene encodes subunit 2 of the splicing factor 3b protein complex. Splicing factor 3b, together with splicing factor 3a and a 12S RNA unit, forms the U2 small nuclear ribonucleoproteins complex (U2 snRNP). The splicing factor 3b/3a complex binds pre-mRNA upstream of the intron's branch site in a sequence-independent manner and may anchor the U2 snRNP to the pre-mRNA. Splicing factor 3b is also a component of the minor U12-type spliceosome. Subunit 2 associates with pre-mRNA upstream of the branch site at the anchoring site. Subunit 2 also interacts directly with subunit 4 of the splicing factor 3b complex. Subunit 2 is a highly hydrophilic protein with a proline-rich N-terminus and a glutamate-rich stretch in the C-terminus. [provided by RefSeq, Jul 2008] (NCBI Entrez Gene Database, 10992)
Link: http://www.ncbi.nlm.nih.gov/gene/10992
